# HNF4A (hepatocyte nuclear factor 4 alpha) (part 2 of 8)

Organism: Homo sapiens
Source: GTRD 20.06
Method: at least one ChIP-seq meta-cluster of the factor in the promoter, -1000 to +100 bp from the transcription start site

Bound genes, continued:
ARHGEF17-AS1, ARHGEF19, ARHGEF2, ARHGEF2-AS1, ARHGEF2-AS2, ARHGEF25, ARHGEF26, ARHGEF26-AS1, ARHGEF28, ARHGEF3, ARHGEF33, ARHGEF37, ARHGEF38, ARHGEF39, ARHGEF4, ARHGEF4-AS1, ARHGEF40, ARHGEF6, ARHGEF7, ARHGEF7-AS2, ARID1A, ARID1B, ARID2, ARID3A, ARID3B,
ARID3C, ARID4A, ARID4B, ARID5A, ARID5B, ARIH1, ARIH2, ARK2C, ARK2N, ARL1, ARL14, ARL14EP, ARL14EPL, ARL14EPP1, ARL15, ARL16, ARL17A, ARL17B, ARL2, ARL2-SNX15, ARL2BP, ARL3, ARL4A, ARL4C, ARL4D,
ARL5A, ARL5AP3, ARL5B, ARL5C, ARL6, ARL6IP1, ARL6IP4, ARL6IP5, ARL6IP6, ARL8A, ARL8B, ARLN, ARLNC1, ARMC1, ARMC10, ARMC12, ARMC2, ARMC5, ARMC6, ARMC7, ARMC8, ARMC9, ARMCX3, ARMCX5, ARMCX5-GPRASP2,
ARMH1, ARMH2, ARMH3, ARMH4, ARNT, ARPC1A, ARPC1B, ARPC2, ARPC3, ARPC4, ARPC4-TTLL3, ARPC5, ARPC5L, ARPIN, ARPIN-AP3S2, ARPP19, ARRB1, ARRB2, ARRDC1, ARRDC1-AS1, ARRDC2, ARRDC3, ARRDC3-AS1, ARRDC4, ARSA,
ARSB, ARSD, ARSF, ARSG, ARSH, ARSJ, ARSK, ARSL, ART1, ART2BP, ART4, ART5, ARTN, ARV1, ARVCF, ARX, ASAH1, ASAH2B, ASAP1, ASAP2, ASAP3, ASB1, ASB13, ASB14, ASB15-AS1,
ASB16, ASB16-AS1, ASB2, ASB4, ASB5, ASB6, ASB7, ASB8, ASB9, ASCC1, ASCC2, ASCC3, ASF1A, ASF1B, ASGR1, ASGR2, ASH1L, ASH2L, ASIC1, ASIC3, ASL, ASMER1, ASNS, ASNSD1, ASPA,
ASPDH, ASPH, ASPHD1, ASPHD2, ASPM, ASPSCR1, ASRGL1, ASS1, ASTE1, ASTILCS, ASTL, ASTN1, ASTN2, ASTN2-AS1, ASXL1, ASXL2, ASXL3, ATAD1, ATAD2, ATAD2B, ATAD3A, ATAD3B, ATAD3C, ATAD5, ATAT1,
ATE1, ATF1, ATF2, ATF3, ATF4, ATF5, ATF6, ATF6-DT, ATF6B, ATF7, ATF7-NPFF, ATF7IP, ATF7IP2, ATG10, ATG101, ATG12, ATG13, ATG14, ATG16L1, ATG16L2, ATG2A, ATG2B, ATG3, ATG4A, ATG4B,
ATG4C, ATG4D, ATG5, ATG7, ATG9A, ATG9B, ATIC, ATL1, ATL2, ATL3, ATM, ATMIN, ATN1, ATOH8, ATOSA, ATOSB, ATOX1, ATP10A, ATP10B, ATP10D, ATP11A, ATP11B, ATP11C, ATP12A, ATP13A1,
ATP13A2, ATP13A3, ATP13A4, ATP1A1, ATP1A1-AS1, ATP1B1, ATP1B3, ATP23, ATP2A2, ATP2A3, ATP2B1, ATP2B1-AS1, ATP2B2, ATP2B2-IT1, ATP2B4, ATP2C1, ATP2C2, ATP4B, ATP5F1A, ATP5F1B, ATP5F1C, ATP5F1D, ATP5F1E, ATP5IF1, ATP5MC1,
ATP5MC2, ATP5MC3, ATP5ME, ATP5MF, ATP5MF-PTCD1, ATP5MFP1, ATP5MG, ATP5MGP3, ATP5MJ, ATP5MK, ATP5PB, ATP5PD, ATP5PDP3, ATP5PF, ATP5PO, ATP6AP1, ATP6AP1-DT, ATP6AP2, ATP6V0A1, ATP6V0A2, ATP6V0A4, ATP6V0B, ATP6V0C, ATP6V0CP3, ATP6V0D1,
ATP6V0D1-DT, ATP6V0E1, ATP6V0E1P1, ATP6V0E1P4, ATP6V0E2, ATP6V1A, ATP6V1B1, ATP6V1B1-AS1, ATP6V1B2, ATP6V1C1, ATP6V1C2, ATP6V1D, ATP6V1E1, ATP6V1E2, ATP6V1F, ATP6V1G1, ATP6V1G2, ATP6V1G2-DDX39B, ATP6V1H, ATP7A, ATP7B, ATP8A1, ATP8B1, ATP8B1-AS1, ATP8B2,
ATP8B3, ATP8B4, ATP8B5P, ATP9A, ATP9B, ATPAF1, ATPAF2, ATPSCKMT, ATR, ATRAID, ATRN, ATRX, ATXN1, ATXN10, ATXN1L, ATXN2, ATXN2-AS, ATXN2L, ATXN3, ATXN7, ATXN7L1, ATXN7L2, ATXN7L3, ATXN7L3-AS1, ATXN7L3B,
AUH, AUNIP, AUP1, AURKA, AURKAIP1, AURKB, AURKC, AUTS2, AVEN, AVIL, AVL9, AVPI1, AWAT1, AXDND1, AXIN1, AXIN2, AXL, AZGP1, AZGP1P1, AZGP1P2, AZI2, AZIN1, AZIN2, B2M, B3GALNT1,
B3GALNT2, B3GALT4, B3GALT5, B3GALT6, B3GALT9, B3GAT3, B3GLCT, B3GNT2, B3GNT3, B3GNT4, B3GNT5, B3GNT7, B3GNT8, B3GNT9, B4GALNT1, B4GALNT2, B4GALNT3, B4GALT1, B4GALT1-AS1, B4GALT2, B4GALT3, B4GALT4, B4GALT5, B4GALT6, B4GALT7,
B4GAT1, B4GAT1-DT, B9D1, BAALC, BABAM1, BABAM2, BACC1, BACE1, BACE2, BACH2, BAD, BAG1, BAG2, BAG3, BAG4, BAG5, BAG6, BAHCC1, BAHD1, BAIAP2, BAIAP2-DT, BAIAP2L1, BAIAP2L2, BAIAP3, BAK1,
BAMBI, BANF1, BANF2, BANK1, BANP, BAP1, BARD1, BARHL1, BARX2, BASP1, BASP1-AS1, BATF, BATF2, BATF3, BAX, BAZ1A, BAZ1A-AS1, BAZ1B, BAZ2A, BAZ2B, BAZ2B-AS1, BBC3, BBIP1, BBLN, BBOF1,
BBOX1, BBOX1-AS1, BBS1, BBS10, BBS12, BBS2, BBS4, BBS5, BBS7, BBS7-DT, BBS9, BBX, BCAM, BCAN-AS2, BCAP29, BCAP31, BCAR1, BCAR3, BCAS1, BCAS2, BCAS3, BCAS4, BCAT1, BCAT2, BCCIP,
BCDIN3D, BCDIN3D-AS1, BCKDHA, BCKDHB, BCKDK, BCL10, BCL11B, BCL2, BCL2L1, BCL2L11, BCL2L12, BCL2L13, BCL2L14, BCL2L15, BCL2L2, BCL2L2-PABPN1, BCL3, BCL6, BCL6B, BCL7A, BCL7B, BCL7C, BCL9, BCL9L, BCLAF1,
BCO1, BCO2, BCOR, BCORL1, BCR, BCRP2, BCRP3, BCRP8, BCS1L, BCYRN1, BDH1, BDH2, BDKRB1, BDKRB2, BDNF-AS, BDP1, BEAN1, BEAN1-AS1, BECN1, BEGAIN, BEND3, BEND6, BEND7, BEST1, BEST3,
BET1, BET1L, BEX3, BFAR, BFSP1, BFSP2, BGLAP, BHLHA15, BHLHE22-AS1, BHLHE40, BHLHE40-AS1, BHLHE41, BHMT, BHMT2, BICC1, BICD1, BICD1-AS1, BICD2, BICDL1, BICDL2, BICRA, BICRA-AS2, BICRAL, BID, BIK,
BIN1, BIN3, BIRC2, BIRC3, BIRC5, BIRC6, BIRC7, BISPR, BIVM, BKGD, BLACE, BLCAP, BLK, BLM, BLMH, BLNK, BLOC1S1, BLOC1S2, BLOC1S3, BLOC1S4, BLOC1S5, BLOC1S5-TXNDC5, BLOC1S6, BLTP1, BLTP2,
BLTP3A, BLTP3B, BLTP3B-DT, BLVRA, BLVRB, BLZF1, BMAL1, BMAL2, BMERB1, BMF, BMI1, BMP1, BMP2, BMP2K, BMP2K-DT, BMP4, BMP8A, BMPR1A, BMPR1B, BMPR2, BMS1, BMS1P4, BMS1P4-AGAP5, BMX, BNC2,
BNIP1, BNIP2, BNIP3, BNIP3L, BNIP5, BOD1, BOD1L1, BOK, BOLA1, BOLA3, BOLA3-DT, BOP1, BORA, BORCS5, BORCS7, BORCS8, BPGM, BPHL, BPI, BPIFB1, BPIFB2, BPIFB4, BPIFB5P, BPNT1, BPNT2,
BPTF, BRAF, BRAP, BRAT1, BRCA1, BRCA2, BRCC3, BRD1, BRD10, BRD2, BRD3, BRD3OS, BRD4, BRD7, BRD8, BRD9, BRF1, BRF2, BRI3, BRI3BP, BRICD5, BRINP2, BRINP3, BRIP1, BRIX1,
BRK1, BRME1, BRMS1, BRMS1L, BROX, BRPF1, BRPF3, BRSK1, BRSK2, BRWD1, BRWD3, BSCL2, BSDC1, BSG, BSN, BSN-DT, BSND, BSPRY, BST1, BST2, BSX, BTAF1, BTBD1, BTBD10, BTBD16,
BTBD18, BTBD19, BTBD2, BTBD3, BTBD6, BTBD7, BTBD8, BTBD9, BTC, BTD, BTF3, BTF3L4, BTG1, BTG2, BTG2-DT, BTG3, BTG3-AS1, BTK, BTN1A1, BTN2A1, BTN2A2, BTN2A3P, BTN3A2, BTNL12P, BTNL2,
BTNL3, BTNL8, BTNL9, BTRC, BUB1, BUB1B, BUB3, BUD13, BUD13-DT, BUD23, BUD31, BX072579.2, BX255925.1, BX284668.6, BX322234.2, BX323046.1, BX470209.2, BX539320.1, BYSL, BZW1, BZW1-AS1, BZW2, C10orf143, C10orf53, C10orf55,
C10orf88, C10orf88B, C10orf90, C10orf95-AS1, C11orf21, C11orf24, C11orf52, C11orf58, C11orf65, C11orf68, C11orf71, C11orf86, C11orf91, C11orf96, C11orf98, C12orf43, C12orf56, C12orf57, C12orf60, C12orf74, C12orf75, C12orf76, C13orf42, C13orf46, C14orf119,
C14orf132, C14orf180, C14orf39, C14orf93, C15orf40, C15orf61, C15orf62, C16orf46, C16orf46-AS1, C16orf86, C16orf89, C16orf95, C16orf95-DT, C17orf100, C17orf107, C17orf113, C17orf114, C17orf58, C17orf67, C17orf75, C18orf32, C18orf54, C19orf12, C19orf25, C19orf33,
C19orf38, C19orf44, C19orf47, C19orf48P, C19orf53, C19orf73, C19orf81, C1D, C1GALT1, C1GALT1C1, C1GALT1C1L, C1orf105, C1orf116, C1orf122, C1orf159, C1orf167, C1orf174, C1orf198, C1orf21, C1orf21-DT, C1orf210, C1orf216, C1orf220, C1orf226, C1orf35,
C1orf50, C1orf50-AS1, C1orf52, C1orf53, C1orf56, C1orf74, C1QBP, C1QL1, C1QL4, C1QTNF1, C1QTNF1-AS1, C1QTNF12, C1QTNF6, C1QTNF7-AS1, C1QTNF8, C1R, C1RL, C1RL-AS1, C1S, C2, C20orf141, C20orf203, C20orf204, C20orf96, C21orf58,
C21orf91, C22orf23, C22orf39, C22orf46P, C2CD2, C2CD2L, C2CD3, C2CD4A, C2CD4C, C2CD5, C2orf15, C2orf42, C2orf68, C2orf69, C2orf72, C2orf76, C2orf78, C2orf80, C2orf92, C3, C3orf36, C3orf38, C3orf52, C3orf70, C3orf80,
C3orf85, C3orf86P, C3P1, C4BPA, C4BPB, C4orf33, C4orf36, C4orf46, C4orf51, C5, C5AR1, C5orf15, C5orf22, C5orf24, C5orf34, C5orf47, C5orf52, C5orf58, C5orf63, C6, C6orf120, C6orf132, C6orf136, C6orf141, C6orf163,
C6orf47, C6orf52, C6orf62, C6orf89, C7orf25, C8A, C8B, C8G, C8orf33, C8orf44, C8orf48, C8orf58, C8orf74, C8orf76, C8orf82, C9, C9orf152, C9orf163, C9orf40, C9orf43, C9orf50, C9orf72, C9orf78, C9orf85, CA11,
CA12, CA13, CA14, CA2, CA4, CA5A, CA5B, CA5BP1, CA8, CA9, CAAP1, CAB39, CAB39L, CABCOCO1, CABIN1, CABLES1, CABLES2, CABP1, CABP1-DT, CACFD1, CACHD1, CACNA1A, CACNA1B-AS2, CACNA1C-AS4, CACNA1C-IT2,
CACNA1D, CACNA1E, CACNA1G-AS1, CACNA2D1, CACNA2D4, CACNB1, CACNB2, CACNB3, CACNB4, CACNG2, CACNG3, CACNG6, CACNG7, CACTIN, CACUL1, CACYBP, CAD, CADM1, CADM2, CADPS, CADPS2, CAGE1, CALB1, CALB2, CALCA,
CALCB, CALCOCO1, CALCOCO2, CALCRL, CALD1, CALHM6, CALM1, CALM2, CALM3, CALML4, CALR, CALR3, CALU, CAMK1, CAMK1D, CAMK2B, CAMK2D, CAMK2G, CAMK2N1, CAMK2N2, CAMK4, CAMKK1, CAMKK2, CAMKMT, CAMLG,
CAMP, CAMSAP1, CAMSAP2, CAMSAP3, CAMTA1, CAMTA2, CAND1, CANT1, CANX, CAP1, CAP1P2, CAP2, CAPG, CAPN1, CAPN1-AS1, CAPN10, CAPN10-DT, CAPN11, CAPN12, CAPN13, CAPN14, CAPN15, CAPN2, CAPN3, CAPN5,
CAPN6, CAPN7, CAPN8, CAPN9, CAPN9-AS1, CAPNS1, CAPRIN1, CAPRIN2, CAPS, CAPS2, CAPSL, CAPSL-DT, CAPZA1, CAPZA2, CAPZB, CARD10, CARD11, CARD11-AS1, CARD14, CARD16, CARD19, CARD8, CARF, CARHSP1, CARHSP1-DT,
CARM1, CARMIL1, CARMIL2, CARMIL2P1, CARMIL3, CARNMT1, CARNS1, CARS1, CARS1-AS1, CARS2, CASC11, CASC18, CASC2, CASC20, CASC3, CASC8, CASC9, CASD1, CASK, CASKIN1, CASKIN2, CASP1, CASP10, CASP2, CASP3,
CASP4, CASP5, CASP6, CASP7, CASP8, CASP8AP2, CASP9, CASQ1, CASS4, CAST, CASTOR1, CASTOR3P, CASZ1, CAT, CATIP, CATIP-AS1, CATIP-AS2, CATSPER1, CATSPER2P1, CATSPERB, CATSPERD, CATSPERE, CATSPERG, CATSPERQ, CATSPERT,
CAV1, CAV2, CAV2-DT, CAVIN1, CAVIN3, CBFA2T2, CBFA2T3, CBFB, CBL, CBLB, CBLC, CBLL1, CBLL1-AS1, CBLN3, CBR1, CBR3-AS1, CBR4, CBX1, CBX2, CBX3, CBX3P2, CBX4, CBX5, CBX6, CBX7,
CBX8, CBY1, CC2D1A, CC2D1B, CC2D2A, CC2D2B, CCAR1, CCAR2, CCBE1, CCDC102B, CCDC106, CCDC107, CCDC110, CCDC112, CCDC117, CCDC12, CCDC120, CCDC121, CCDC122, CCDC124, CCDC125, CCDC126, CCDC127, CCDC13, CCDC13-AS1,
CCDC134, CCDC136, CCDC137, CCDC137P1, CCDC138, CCDC14, CCDC141, CCDC142, CCDC144A, CCDC144CP, CCDC146, CCDC148, CCDC149, CCDC15, CCDC150, CCDC154, CCDC157, CCDC159, CCDC160, CCDC162P, CCDC163, CCDC167, CCDC17, CCDC170, CCDC171,
CCDC174, CCDC175, CCDC177, CCDC178, CCDC18, CCDC183, CCDC184, CCDC186, CCDC187, CCDC190, CCDC191, CCDC192, CCDC195, CCDC196, CCDC198, CCDC200, CCDC22, CCDC24, CCDC25, CCDC28A-AS1, CCDC28B, CCDC3, CCDC30, CCDC32, CCDC33,
CCDC34, CCDC38, CCDC39-AS1, CCDC40, CCDC42, CCDC43, CCDC47, CCDC51, CCDC57, CCDC59, CCDC6, CCDC61, CCDC63, CCDC66, CCDC68, CCDC69, CCDC7, CCDC71, CCDC71L, CCDC77, CCDC78, CCDC80, CCDC82, CCDC83, CCDC85A,
CCDC85C, CCDC86, CCDC86P2, CCDC87, CCDC88A, CCDC88B, CCDC88C, CCDC88C-DT, CCDC9, CCDC90B, CCDC91, CCDC92, CCDC92B, CCDC93, CCDC97, CCDC9B, CCER1, CCHCR1, CCK, CCL15, CCL16, CCL2, CCL20, CCL24, CCL27,
CCL3-AS1, CCL4, CCL4L2, CCM2, CCM2L, CCN1, CCN2, CCN5, CCNA2, CCNB1, CCNB1IP1, CCNB3, CCNC, CCND1, CCND2, CCND3, CCNDBP1, CCNE1, CCNE2, CCNF, CCNG1, CCNG2, CCNH, CCNI, CCNI2,
CCNJ, CCNJL, CCNK, CCNL1, CCNL2, CCNO, CCNO-DT, CCNP, CCNT1, CCNT2, CCNY, CCNYL1, CCP110, CCPG1, CCR1, CCR10, CCR3, CCR5AS, CCR6, CCR7, CCRL2, CCS, CCSER1, CCSER2, CCT2,
CCT3, CCT4, CCT5, CCT6A, CCT6B, CCT6P3, CCT7, CCT8, CCZ1, CCZ1B, CCZ1P1, CD101-AS1, CD109, CD14, CD151, CD163, CD163L1, CD164, CD180, CD19, CD1D, CD22, CD24, CD24P5, CD27-AS1,
CD274, CD276, CD2AP, CD2BP2, CD300C, CD300E, CD300LG, CD302, CD320, CD37, CD3D, CD3E, CD44, CD44-DT, CD46, CD47, CD53, CD55, CD58, CD59, CD6, CD63, CD63-AS1, CD68, CD7,
CD70, CD72, CD74, CD80, CD81, CD82, CD83, CD86, CD8A, CD9, CD99, CD99L2, CD99P1, CDA, CDADC1, CDAN1, CDC123, CDC14A, CDC14B, CDC16, CDC20, CDC20-DT, CDC20B, CDC23, CDC25A,
CDC25B, CDC25C, CDC26, CDC34, CDC37, CDC37L1, CDC37L1-DT, CDC40, CDC42, CDC42BPA, CDC42BPB, CDC42BPG, CDC42EP1, CDC42EP2, CDC42EP3, CDC42EP4, CDC42P1, CDC42SE1, CDC42SE2, CDC45, CDC50A, CDC50B, CDC5L, CDC6, CDC7,
CDC73, CDCA2, CDCA3, CDCA4, CDCA4P1, CDCA5, CDCA7, CDCA7L, CDCA7P1, CDCA8, CDCP1, CDCP2, CDH1, CDH10, CDH11, CDH12, CDH13-AS2, CDH15, CDH16, CDH17, CDH2, CDH2-AS1, CDH22, CDH23, CDH24,
CDH26, CDH3, CDH3-AS1, CDH4, CDH5, CDH6, CDH8, CDH8-AS1, CDH9, CDHR1, CDHR2, CDHR3, CDHR4, CDHR5, CDIN1, CDIP1, CDIPT, CDIPTOSP, CDK1, CDK10, CDK11A, CDK11B, CDK12, CDK13, CDK14,
CDK15, CDK16, CDK17, CDK18, CDK19, CDK2, CDK20, CDK2AP1, CDK2AP2, CDK3, CDK4, CDK5, CDK5R1, CDK5RAP1, CDK5RAP2, CDK5RAP3, CDK6, CDK6-AS1, CDK7, CDK8, CDK9, CDKAL1, CDKL1, CDKL2, CDKL3,
CDKL4, CDKL5, CDKN1A, CDKN1B, CDKN1C, CDKN2A, CDKN2AIP, CDKN2B, CDKN2B-AS1, CDKN2C, CDKN2D, CDKN3, CDNF, CDO1, CDON, CDPF1, CDR2, CDR2-DT, CDR2L, CDRT15P3, CDS1, CDS2, CDT1, CDV3, CDX2,
CDYL, CDYL-AS1, CDYL2, CEACAM1, CEACAM16-AS1, CEACAM18, CEACAM19, CEACAM20, CEACAM21, CEACAM22P, CEACAM5, CEACAM7, CEBPA, CEBPA-DT, CEBPB, CEBPB-AS1, CEBPD, CEBPG, CEBPZ, CEBPZOS, CECR2, CECR3, CEL, CELA3B, CELF1,
CELF2, CELF3, CELF4, CELF5, CELSR1, CELSR3, CEMIP, CEMIP2, CEMP1, CENATAC, CEND1, CENPA, CENPB, CENPBD1P, CENPC, CENPE, CENPF, CENPH, CENPK, CENPL, CENPM, CENPN, CENPO, CENPP, CENPQ,
CENPS, CENPS-CORT, CENPT, CENPU, CENPV, CENPW, CENPX, CEP104, CEP112, CEP120, CEP128, CEP135, CEP15, CEP152, CEP162, CEP164, CEP170, CEP170B, CEP192, CEP20, CEP250, CEP290, CEP295, CEP295NL, CEP350,
CEP41, CEP43, CEP44, CEP55, CEP57, CEP57L1, CEP63, CEP68, CEP70, CEP72, CEP76, CEP78, CEP83, CEP83-DT, CEP85, CEP85L, CEP89, CEP95, CEP97, CEPT1, CERCAM, CERK, CERKL, CEROX1, CERS2,
CERS4, CERS5, CERS6, CERS6-AS1, CERT1, CES1, CES2, CES3, CES4A, CES5A, CETN2, CETN3, CETN3-AS1, CFAP107, CFAP119, CFAP126, CFAP161, CFAP184, CFAP20, CFAP20DC-AS1, CFAP210, CFAP221, CFAP251, CFAP263, CFAP276,
CFAP298, CFAP298-TCP10L, CFAP299, CFAP36, CFAP410, CFAP418, CFAP418-AS1, CFAP43, CFAP44, CFAP45, CFAP46, CFAP47, CFAP52, CFAP53, CFAP54, CFAP57, CFAP58, CFAP58-DT, CFAP61, CFAP65, CFAP65-AS1, CFAP68, CFAP69, CFAP70, CFAP73,
CFAP74, CFAP91, CFAP92, CFAP96, CFAP97, CFAP97D1, CFAP97P1, CFAP99, CFB, CFD, CFDP1, CFHR3, CFHR4, CFHR5, CFI, CFL1, CFL1P1, CFL2, CFLAR, CFLAR-AS1, CFTR, CFTR-AS1, CGB1, CGB2, CGB7,
CGGBP1, CGN, CGNL1, CGREF1, CGRRF1, CHAC1, CHAC2, CHAF1A, CHAF1B, CHAMP1, CHCHD1, CHCHD10, CHCHD2, CHCHD2P1, CHCHD3, CHCHD4, CHCHD4P5, CHCHD5, CHCHD6, CHCHD7, CHCT1, CHD1, CHD1L, CHD2, CHD3,
CHD4, CHD6, CHD7, CHD8, CHD9, CHD9NB, CHDH, CHEK1, CHEK2, CHERP, CHFR, CHI3L2, CHIAP1, CHIAP2, CHIC2, CHID1, CHILL1, CHIT1, CHKA, CHKB, CHKB-CPT1B, CHKB-DT, CHL1-AS1, CHLSN, CHM,
CHML, CHMP1A, CHMP1B, CHMP1B2P, CHMP2A, CHMP2B, CHMP3, CHMP4A, CHMP4B, CHMP4C, CHMP5, CHMP6, CHMP7, CHN1, CHN2, CHODL, CHORDC1, CHP1, CHPF, CHPF2, CHPT1, CHRAC1, CHRD, CHRM1-AS1, CHRM3,
CHRM3-AS1, CHRM4, CHRNA2, CHRNA5, CHRNA7, CHRNB1, CHRNB4, CHRNE, CHST1, CHST10, CHST11, CHST12, CHST13, CHST14, CHST15, CHST3, CHST4, CHST5, CHST6, CHST8, CHST9, CHSY1, CHSY3, CHTF18, CHTF8,
CHTOP, CHUK, CHURC1, CHURC1-FNTB, CIAO1, CIAO2A, CIAO2B, CIAO3, CIAPIN1, CIART, CIB1, CIB2, CIB4, CIBAR1, CIBAR1-DT, CIC, CIDEB, CIDEC, CIDECP1, CIITA, CILK1, CILP, CILP2, CIMAP1B, CIMAP1C,
CIMIP2B, CIMIP2C, CIMIP5, CIMIP6, CINP, CIP2A, CIPC, CIRBP, CIRSR, CISD1, CISD2, CISD3, CISH, CISTR, CIT, CITED1, CITED2, CITED4, CIZ1, CKAP2, CKAP2-DT, CKAP2L, CKAP4, CKAP5, CKB,
CKLF, CKLF-CMTM1, CKM, CKMT2-AS1, CKS1B, CKS2, CLASP1, CLASP2, CLASRP, CLBA1, CLCC1, CLCF1, CLCN1, CLCN2, CLCN3, CLCN4, CLCN5, CLCN6, CLCN7, CLDN1, CLDN10-AS1, CLDN11, CLDN12, CLDN14, CLDN14-AS1,
CLDN15, CLDN16, CLDN18, CLDN19, CLDN2, CLDN22, CLDN23, CLDN24, CLDN3, CLDN4, CLDN6, CLDN7, CLDN8, CLDN9, CLDND1, CLDND1-AS1, CLDND2, CLEC16A, CLEC18A, CLEC18C, CLEC2D, CLEC4OP, CLGN, CLHC1, CLIC1,
CLIC3, CLIC4, CLIC5, CLINT1, CLIP1, CLIP2, CLIP4, CLK1, CLK2, CLK3, CLK4, CLMB, CLMN, CLMP, CLN3, CLN5, CLN6, CLN8, CLN8-AS1, CLNS1A, CLOCK, CLP1, CLPB, CLPP, CLPS,
CLPSL1, CLPSL2, CLPTM1, CLPTM1L, CLPX, CLRN1, CLRN2, CLRN3, CLSPN, CLSTN1, CLSTN2, CLSTN3, CLTA, CLTB, CLTC, CLTCL1, CLU, CLUH, CLUHP3, CLUL1, CLVS1, CLXN, CLYBL, CLYBL-AS2, CMAS,
CMBL, CMC1, CMC2, CMIP, CMPK1, CMPK1P2, CMPK2, CMTM3, CMTM4, CMTM6, CMTM7, CMTM8, CMTR1, CMTR2, CNBD2, CNBP, CNDP1, CNDP2, CNEP1R1, CNGA1, CNGA4, CNIH1, CNIH2, CNIH3, CNIH4,
CNKSR1, CNKSR3, CNMD, CNN2, CNN3, CNNM2, CNNM3, CNNM4, CNOT1, CNOT10, CNOT11, CNOT12, CNOT2, CNOT3, CNOT4, CNOT6, CNOT6L, CNOT7, CNOT8, CNOT9, CNP, CNPPD1, CNPY1, CNPY2, CNPY3,
CNPY4, CNR1, CNR2, CNST, CNTD1, CNTFR, CNTLN, CNTN2, CNTN3, CNTN4, CNTN5, CNTNAP1, CNTNAP2, CNTNAP5, CNTNAP5-DT, CNTRL, CNTROB, COA1, COA3, COA4, COA5, COA6, COA6-AS1, COA7, COA8,
COASY, COBL, COBLL1, COCH, COG1, COG2, COG3, COG4, COG5, COG6, COG7, COG8, COIL, COL12A1, COL16A1, COL17A1, COL18A1-AS2, COL1A1, COL1A2, COL21A1, COL27A1, COL2A1, COL3A1, COL4A1, COL4A2,
COL4A2-AS1, COL4A3, COL4A4, COL5A1, COL5A3, COL6A1, COL6A4P1, COL6A5, COL7A1, COL8A1, COL9A2, COL9A3, COLCA1, COLEC11, COLGALT1, COLGALT2, COLQ, COMMD1, COMMD10, COMMD2, COMMD3, COMMD3-BMI1, COMMD4, COMMD5, COMMD6,
COMMD6P1, COMMD7, COMMD8, COMMD9, COMT, COMTD1, COP1, COPA, COPB1, COPB2, COPB2-DT, COPE, COPG1, COPG2, COPRS, COPS2, COPS3, COPS4, COPS5, COPS6, COPS7A, COPS7B, COPS8, COPS8-DT, COPS9,
COPZ1, COPZ2, COQ10A, COQ10B, COQ2, COQ3, COQ4, COQ5, COQ6, COQ7, COQ7-DT, COQ8A, COQ8B, COQ9, CORO1A, CORO1B, CORO1C, CORO2A, CORO2B, CORO6, CORO7, CORO7-PAM16, COSMOC, COTL1, COX10,
COX10-DT, COX11, COX14, COX15, COX16, COX17, COX18, COX19, COX20, COX4I1, COX5A, COX5B, COX6A1, COX6B1, COX6B1P6, COX6B2, COX6C, COX6CP7, COX7A2, COX7A2L, COX7B, COX7C, COX8A, COX8CP1, COXFA4,
COXFA4L2, COXFA4L3, CP, CPA2, CPA4, CPA6, CPAMD8, CPAP, CPB1, CPB2, CPB2-AS1, CPD, CPE, CPEB2, CPEB2-DT, CPEB3, CPEB4, CPED1, CPLANE2, CPLX1, CPLX2, CPM, CPN1, CPN2, CPNE1,
CPNE2, CPNE3, CPNE4, CPNE5, CPNE6, CPNE7, CPNE8, CPNE9, CPOX, CPPED1, CPQ, CPS1, CPS1-IT1, CPSF1, CPSF1P2, CPSF2, CPSF3, CPSF4, CPSF4L, CPSF6, CPSF7, CPT1A, CPT1B, CPT1C, CPT2,
CPTP, CPVL, CPZ, CR2, CR559946.1, CR936218.2, CRABP2, CRACD, CRACDL, CRACR2A, CRACR2B, CRADD, CRAMP1, CRAT, CRB1, CRB2, CRB3, CRBN, CRCP, CREB1, CREB3, CREB3L1, CREB3L2, CREB3L2-AS1, CREB3L3,
CREB3L4, CREB5, CREBBP, CREBL2, CREBRF, CREBZF, CREG1, CREG2, CRELD1, CRELD2, CREM, CRHR1, CRIM1, CRIM1-DT, CRIP1, CRIP2, CRIP3, CRIPT, CRIPTO, CRISP1, CRISPLD2, CRK, CRKL, CRLF1, CRLF3,
CRLS1, CRNKL1, CROCC, CROCCP2, CROCCP3, CROT, CRPP1, CRPPA, CRTAM, CRTAP, CRTC1, CRTC2, CRTC3, CRTC3-AS1, CRY1, CRY2, CRYAA, CRYAB, CRYBA2, CRYBB2P1, CRYBG1, CRYBG2, CRYBG3, CRYGA, CRYGC,
CRYGD, CRYGN, CRYGS, CRYL1, CRYM, CRYZ, CRYZL1, CRYZL2P, CRYZL2P-SEC16B, CS, CSAD, CSAG1, CSAG4, CSDE1, CSE1L, CSE1L-DT, CSF1, CSF1R, CSF2, CSF2RA, CSF3, CSF3R, CSGALNACT1, CSGALNACT1-AS1, CSGALNACT2,
CSGALNACT2-DT, CSH2, CSHL1, CSK, CSKMT, CSMD2, CSMD3, CSNK1A1, CSNK1D, CSNK1E, CSNK1G1, CSNK1G2, CSNK1G3, CSNK2A1, CSNK2A2, CSNK2B, CSPG4, CSPG5, CSPP1, CSRNP1, CSRNP2, CSRNP3, CSRP1, CSRP1-AS1, CSRP2,
CST13P, CST3, CST5, CST6, CST9, CSTB, CSTF1, CSTF2, CSTF2T, CSTF3, CSTF3-DT, CSTPP1, CT62, CT66, CT69, CT70, CT75, CT83, CTAGE13P, CTB-30L5.1, CTBP1, CTBP1-DT, CTBP2, CTBS, CTC1,
CTCF, CTDNEP1, CTDP1, CTDSP1, CTDSP2, CTDSPL, CTDSPL2, CTH, CTHRC1, CTIF, CTNNA1, CTNNA1-AS1, CTNNA2, CTNNAL1, CTNNB1, CTNNBIP1, CTNNBIP1-AS1, CTNNBL1, CTNND1, CTNS, CTPS1, CTPS2, CTR9, CTRB1, CTRC,
CTSA, CTSB, CTSC, CTSD, CTSE, CTSF, CTSG, CTSH, CTSK, CTSL, CTSO, CTSS, CTSZ, CTTN, CTTNBP2, CTTNBP2NL, CTU1, CTU2, CTXN1, CTXN2, CTXND1, CUBN, CUEDC1, CUEDC2, CUL1,
CUL2, CUL3, CUL4A, CUL4B, CUL5, CUL7, CUL9, CUTA, CUTALP, CUTC, CUX1, CWC15, CWC22, CWC25, CWC27, CWF19L1, CWF19L2, CWH43, CX3CL1, CXADR, CXCL1, CXCL12, CXCL13, CXCL16, CXCL17,
CXCL2, CXCL3, CXCL8, CXCR2, CXCR4, CXorf38, CXorf58, CXorf66, CXXC1, CXXC4, CXXC5, CXXC5-AS1, CYB561, CYB561A3, CYB561D1, CYB561D2, CYB5A, CYB5B, CYB5D1, CYB5D2, CYB5R1, CYB5R2, CYB5R3, CYB5R4, CYB5R5,
CYBA, CYBC1, CYBRD1, CYC1, CYCS, CYFIP1, CYFIP2, CYGB, CYLD, CYLD-AS1, CYMP, CYP11A1, CYP11B1, CYP17A1, CYP17A1-AS1, CYP19A1, CYP1A1, CYP1A2, CYP1B1, CYP1B1-AS1, CYP20A1, CYP21A1P, CYP21A2, CYP24A1, CYP26A1,
CYP26B1, CYP27A1, CYP27B1, CYP2A6, CYP2A7, CYP2A7P1, CYP2AB1P, CYP2B6, CYP2B7P, CYP2C18, CYP2C19, CYP2C8, CYP2C9, CYP2D6, CYP2D8P, CYP2E1, CYP2F1, CYP2J2, CYP2R1, CYP2S1, CYP2T1P, CYP2U1, CYP2U1-AS1, CYP2W1, CYP39A1,
CYP3A4, CYP3A43, CYP3A5, CYP3A51P, CYP3A7, CYP46A1, CYP4A11, CYP4A22, CYP4B1, CYP4F11, CYP4F12, CYP4F2, CYP4F3, CYP4F8, CYP4V2, CYP4X1, CYP51A1, CYP51A1-AS1, CYP7A1, CYP7B1, CYP8B1, CYREN, CYRIA, CYRIB, CYSTM1,
CYTH1, CYTH2, CYTH3, CYTH4, CYTIP, CZIB, CZIB-DT, D2HGDH, DAAM1, DAAM2, DAB1, DAB1-AS1, DAB2, DAB2IP, DACT1, DACT2, DACT3, DACT3-AS1, DAD1, DAG1, DAGLA, DAGLB, DALRD3, DANCR, DAND5,
DANT2, DAO, DAP, DAP-DT, DAP3, DAPK1, DAPK2, DAPK3, DAPP1, DARS1, DARS1-AS1, DARS2, DAW1, DAXX, DAZAP1, DAZAP2, DBF4, DBF4B, DBI, DBIL5P, DBN1, DBNDD1, DBNDD2, DBNL, DBP,
DBR1, DBT, DCAF1, DCAF11, DCAF12, DCAF13, DCAF15, DCAF16, DCAF17, DCAF4, DCAF5, DCAF6, DCAF7, DCAF8, DCAKD, DCBLD1, DCBLD2, DCC, DCDC1, DCDC2, DCDC2B, DCHS2, DCK, DCLK1, DCLRE1A,
DCLRE1B, DCLRE1C, DCP1A, DCP1B, DCP2, DCPH1, DCPS, DCST2, DCSTAMP, DCTD, DCTN1, DCTN2, DCTN3, DCTN4, DCTN5, DCTN6, DCTN6-DT, DCTPP1, DCUN1D1, DCUN1D2, DCUN1D3, DCUN1D4, DCUN1D5, DCXR, DCXR-DT,
DDA1, DDAH1, DDAH2, DDB1, DDB2, DDC, DDC-AS1, DDHD1, DDHD1-DT, DDHD2, DDI1, DDI2, DDIAS, DDIT3, DDIT4, DDIT4-AS1, DDIT4L, DDN, DDO, DDOST, DDR1, DDRGK1, DDT, DDX1, DDX10,
DDX11, DDX11-AS1, DDX11L10, DDX11L2, DDX11L5, DDX17, DDX18, DDX19A, DDX19A-DT, DDX19B, DDX21, DDX23, DDX25, DDX27, DDX31, DDX39A, DDX39B, DDX39B-AS1, DDX39BP2, DDX3X, DDX41, DDX42, DDX46, DDX47, DDX49,
DDX5, DDX50, DDX51, DDX52, DDX53, DDX54, DDX55, DDX56, DDX59, DDX59-AS1, DDX6, DDX60, DDX60L, DEAF1, DECR1, DECR2, DEDD, DEDD2, DEF6, DEF8, DEFA9P, DEFB1, DEFB108B, DEFB121, DEFB132,
DEFB136, DEGS1, DEGS2, DEK, DELE1, DELEC1, DEMA1, DENND10, DENND11, DENND1A, DENND1B, DENND1C, DENND2B, DENND2C, DENND2D, DENND3, DENND3-AS1, DENND4A, DENND4B, DENND4C, DENND5A, DENND5B, DENND5B-AS1, DENND6A, DENND6A-DT,
DENND6B, DENR, DEPDC1, DEPDC1B, DEPDC4, DEPDC5, DEPDC7, DEPP1, DEPTOR, DERA, DERL1, DERL2, DERL3, DESI1, DESI2, DET1, DEUP1, DEXI, DFFA, DFFB, DGAT1, DGAT2, DGAT2-DT, DGCR2, DGCR6L,
DGCR8, DGKA, DGKD, DGKE, DGKG, DGKH, DGKK, DGKQ, DGKZ, DGLUCY, DGUOK, DGUOK-AS1, DHCR24, DHCR7, DHCR7-DT, DHDDS, DHDH, DHFR, DHFR2, DHODH, DHPS, DHRS1, DHRS11, DHRS12, DHRS13,
DHRS2, DHRS3, DHRS4, DHRS4-AS1, DHRS4L1, DHRS4L2, DHRS7, DHRS7B, DHRS9, DHTKD1, DHX15, DHX16, DHX29, DHX30, DHX32, DHX33, DHX34, DHX35, DHX36, DHX37, DHX38, DHX40, DHX57, DHX58, DHX8,
DHX9, DIABLO, DIAPH1, DIAPH1-AS1, DIAPH2, DIAPH2-AS1, DIAPH3, DIAPH3-AS1, DICER1, DICER1-AS1, DIDO1, DIMT1, DIMT1P1, DIO1, DIO2, DIO3, DIO3OS, DIP2A, DIP2A-IT1, DIP2B, DIP2C, DIP2C-AS1, DIPK1A, DIPK2A, DIRAS2,
DIRC3, DIS3, DIS3L, DIS3L-AS1, DIS3L2, DISC1, DISP1, DISP2, DISP3, DIXDC1, DKFZP434A062, DKK1, DKK3, DKK4, DKKL1, DLAT, DLC1, DLD, DLEU2, DLG1, DLG1-AS1, DLG2, DLG3, DLG3-AS1, DLG4,
DLG5, DLGAP1-AS5, DLGAP1-AS6, DLGAP4, DLGAP4-AS1, DLGAP5, DLK2, DLL1, DLL3, DLL4, DLST, DLX1, DLX2, DLX2-DT, DLX4, DLX6, DMAC2, DMAC2L, DMAP1, DMC1, DMD, DMGDH, DMKN, DMPK, DMRTA1,
DMRTB1, DMTF1, DMTF1-AS1, DMTN, DMWD, DMXL1, DMXL2, DNA2, DNAAF1, DNAAF10, DNAAF11, DNAAF19, DNAAF2, DNAAF3, DNAAF4, DNAAF4-CCPG1, DNAAF5, DNAAF6, DNAAF8, DNAH1, DNAH10, DNAH11, DNAH12, DNAH14, DNAH2,
DNAH3, DNAH6, DNAH7, DNAI1, DNAI3, DNAI4, DNAI7, DNAJA1, DNAJA2, DNAJA2-DT, DNAJA3, DNAJA4, DNAJA4-DT, DNAJB1, DNAJB11, DNAJB12, DNAJB13, DNAJB14, DNAJB2, DNAJB4, DNAJB5, DNAJB5-DT, DNAJB6, DNAJB9, DNAJC1,
DNAJC10, DNAJC11, DNAJC12, DNAJC13, DNAJC14, DNAJC15, DNAJC16, DNAJC17, DNAJC18, DNAJC19, DNAJC2, DNAJC21, DNAJC24, DNAJC25, DNAJC25-GNG10, DNAJC27, DNAJC27-AS1, DNAJC28, DNAJC3, DNAJC3-DT, DNAJC30, DNAJC4, DNAJC5, DNAJC5B, DNAJC6,
DNAJC7, DNAJC8, DNAJC9, DNAJC9-AS1, DNAL1, DNAL4, DNALI1, DNASE1, DNASE1L1, DNASE1L2, DNASE1L3, DNASE2, DNASE2B, DNER, DNHD1, DNLZ, DNM1, DNM1L, DNM2, DNM3, DNMBP, DNMBP-AS1, DNMT1, DNMT3A, DNMT3B,
DNPEP, DNPEP-AS1, DNPH1, DNTTIP1, DNTTIP2, DOC2A, DOC2B, DOCK1, DOCK11, DOCK4, DOCK5, DOCK6, DOCK7, DOCK7-DT, DOCK8, DOCK8-AS1, DOCK9, DOHH, DOK1, DOK4, DOK6, DOK7, DOLK, DOLPP1, DONSON,
DOP1A, DOP1B, DORIP1, DOT1L, DPAGT1, DPCD, DPEP1, DPEP2, DPF1, DPF2, DPF3, DPH1, DPH2, DPH3, DPH3P2, DPH5, DPH5-DT, DPH6, DPH6-DT, DPH7, DPM1, DPM2, DPM3, DPP10, DPP10-AS1,
DPP3, DPP4, DPP7, DPP8, DPP9, DPPA3P10, DPPA4, DPY19L1, DPY19L2, DPY19L2P2, DPY19L2P3, DPY19L3, DPY19L3-DT, DPY19L4, DPY30, DPYD, DPYS, DPYSL2, DPYSL3, DPYSL4, DQX1, DR1, DRAM1, DRAM2, DRAP1,
DRAXIN, DRC10, DRC12, DRC2, DRC3, DRC4, DRC5, DRC7, DRC8, DRC9, DRD1, DRG1, DRG2, DROSHA, DSC2, DSCAM-AS1, DSCAML1, DSCC1, DSCR4, DSCR8, DSCR9, DSE, DSEL-AS1, DSG1-AS1, DSG2,
DSG3, DSN1, DSP, DSP-AS1, DST, DSTN, DSTYK, DTD1, DTD2, DTHD1, DTL, DTNA, DTNB, DTNBP1, DTWD1, DTWD2, DTX1, DTX2, DTX3L, DTX4, DTYMK, DUOX1, DUS1L, DUS2, DUS3L,
DUS4L, DUSP1, DUSP10, DUSP11, DUSP12, DUSP13B, DUSP14, DUSP15, DUSP16, DUSP18, DUSP19, DUSP2, DUSP21, DUSP22, DUSP23, DUSP26, DUSP28, DUSP3, DUSP4, DUSP5, DUSP6, DUSP7, DUSP8, DUSP9, DUT,
DUT-AS1, DUTP6, DVL1, DVL2, DVL3, DXO, DYDC1, DYM, DYNC1H1, DYNC1I1, DYNC1I2, DYNC1LI1, DYNC1LI2, DYNC1LI2-DT, DYNC2H1, DYNC2I1, DYNC2I2, DYNC2LI1, DYNLL1, DYNLL1P6, DYNLL2, DYNLL2-DT, DYNLRB1, DYNLRB2, DYNLT1,
DYNLT2, DYNLT2B, DYNLT3, DYNLT4, DYNLT5, DYRK1A, DYRK1B, DYRK2, DYRK3, DYRK3-AS1, DYRK4, DYSF, DZANK1, DZIP1, DZIP1L, DZIP3, E2F1, E2F2, E2F3, E2F4, E2F5, E2F6, E2F7, E2F8, E4F1,
EAF1, EAF2, EAPP, EARS2, EBAG9, EBAG9P1, EBF1, EBF2, EBF4, EBI3, EBLN3P, EBNA1BP2, EBP, EBPL, ECD, ECE1, ECE2, ECH1, ECHDC1, ECHDC2, ECHDC3, ECHS1, ECI1, ECI1-AS1, ECI2,
ECI2-DT, ECM1, ECM2, ECPAS, ECSCR, ECSIT, ECT2, ECT2L, EDAR, EDC3, EDC4, EDEM1, EDEM2, EDEM3, EDF1, EDN1, EDN2, EDN3, EDRF1, EDRF1-AS1, EDRF1-DT, EEA1, EED, EEDP1, EEF1A1,
EEF1A1P23, EEF1A1P45, EEF1A2, EEF1AKMT1, EEF1AKMT2, EEF1AKMT3, EEF1B2, EEF1D, EEF1E1, EEF1G, EEF1GP3, EEF2, EEF2K, EEF2KMT, EEFSEC, EEIG1, EEIG2, EEPD1, EFCAB10, EFCAB11, EFCAB12, EFCAB13, EFCAB14, EFCAB5, EFCAB6,
EFCAB6-DT, EFCAB7, EFEMP2, EFHB, EFHC1, EFHD1, EFHD2, EFL1, EFNA1, EFNA2, EFNA3, EFNA4, EFNA4-EFNA3, EFNA5, EFNB1, EFNB2, EFR3A, EFR3B, EFTUD2, EGFL7, EGFR, EGFR-AS1, EGILA, EGLN1, EGLN2,
EGLN3, EGOT, EGR1, EGR2, EGR3, EGR4, EHBP1, EHBP1-AS1, EHBP1L1, EHD1, EHD2, EHD3, EHD4, EHD4-AS1, EHF, EHHADH, EHMT1, EHMT2, EI24, EID1, EID2, EID2B, EID3, EIF1, EIF1AD,
EIF1AX, EIF1AY, EIF1B, EIF2A, EIF2AK1, EIF2AK2, EIF2AK3, EIF2AK3-DT, EIF2AK4, EIF2AP3, EIF2B1, EIF2B2, EIF2B3, EIF2B4, EIF2B5, EIF2D, EIF2S1, EIF2S2, EIF2S3, EIF2S3B, EIF3A, EIF3B, EIF3D, EIF3E, EIF3F,
EIF3G, EIF3H, EIF3J, EIF3J-DT, EIF3K, EIF3L, EIF3M, EIF4A1, EIF4A2, EIF4A3, EIF4B, EIF4E, EIF4E2, EIF4E3, EIF4EBP1, EIF4EBP2, EIF4EBP3, EIF4ENIF1, EIF4G1, EIF4G2, EIF4G3, EIF4H, EIF5, EIF5A, EIF5A2,
EIF5B, EIF6, EIPR1, ELAC1, ELAC2, ELANE, ELAPOR1, ELAPOR2, ELAVL1, ELAVL2, ELAVL4-AS1, ELF1, ELF2, ELF3, ELF4, ELF5, ELFN1, ELFN1-AS1, ELFN2, ELK1, ELK3, ELK4, ELL, ELL2, ELL3,
ELMO1, ELMO2, ELMO3, ELMOD2, ELMOD3, ELN, ELN-AS1, ELOA, ELOA-AS1, ELOA2, ELOB, ELOC, ELOF1, ELOVL1, ELOVL2, ELOVL2-AS1, ELOVL3, ELOVL5, ELOVL6, ELOVL7, ELP1, ELP2, ELP3, ELP4, ELP5,
ELP6, ELSPBP1, EMB, EMC1, EMC1-AS1, EMC10, EMC2, EMC3, EMC4, EMC6, EMC7, EMC8, EMC9, EMD, EME1, EME2, EMG1, EMG1-1, EMID1, EMILIN2, EML1, EML2, EML2-AS1, EML3, EML4,
EML5, EML6, EMP1, EMP2, EMP3, EMSY, EMSY-DT, EMX1, EMX2, EMX2OS, EN1, EN2, EN2-DT, ENAH, ENAM, ENC1, ENDOD1, ENDOG, ENDOU, ENDOV, ENG, ENGASE, ENHO, ENKD1, ENKUR,
ENO1, ENO1-AS1, ENO1P1, ENO2, ENO3, ENOPH1, ENOSF1, ENOX2, ENPEP, ENPP1, ENPP2, ENPP3, ENPP4, ENPP5, ENPP6, ENPP7P10, ENPP7P3, ENPP7P7, ENPP7P8, ENSA, ENSG00000004866, ENSG00000064489, ENSG00000100101, ENSG00000105793, ENSG00000105889,
ENSG00000111671, ENSG00000111780, ENSG00000111850, ENSG00000114374, ENSG00000115239, ENSG00000116957, ENSG00000119660, ENSG00000119812, ENSG00000120341, ENSG00000120709, ENSG00000124224, ENSG00000124593, ENSG00000125514, ENSG00000126861, ENSG00000130703, ENSG00000132204, ENSG00000133961, ENSG00000137843, ENSG00000139323, ENSG00000139656, ENSG00000140650, ENSG00000141858, ENSG00000141979, ENSG00000142539, ENSG00000144455
